Organism: Candida albicans SC5314
Source: Gene Ontology annotations
Aspect: molecular function
Evidence codes: IEA electronic annotation

Genes annotated directly (1):
- URA2 (bifunctional carbamoylphosphate synthetase/aspartate transcarbamylase): enables, IEA

Further genes annotated to more specific terms (1):
- GUA1

GO term: GMP synthase (glutamine-hydrolyzing) activity
Catalysis of the reaction: ATP + XMP + L-glutamine + H2O = AMP + diphosphate + GMP + L-glutamate + 2H+.
Identifier: GO:0003922
Parent terms: is a carbon-nitrogen ligase activity, with glutamine as amido-N-donor
Child terms with annotated genes: GMP synthase activity (1)
